Organism: Caenorhabditis elegans
Source: WormEnrichr library GO Biological Process AutoRIF
Set type: genes linked to the term through PubMed papers that mention both

Genes (156):
flp-1, egl-19, daf-16, alfa-1, lin-17, lgc-56, gar-3, str-33, F46C5.9, kin-10, acr-20, acr-5, epi-1, cha-1, unc-31, lgc-53, hmp-2, sup-17, dat-1, lev-8, unc-13, eel-1, acr-14, acc-2, grk-2,
K07C5.2, acr-8, cav-2, nlp-22, acr-12, acc-1, acr-19, oig-1, unc-2, nlg-1, deg-3, F44E2.3, let-60, unc-55, snpc-4, rol-6, rab-3, acr-7, unc-73, rho-1, tax-6, gtl-1, glrx-21, ser-7, ser-5,
frm-1, egl-8, unc-77, acr-16, slo-1, C28F5.4, sma-9, flp-18, ced-3, ace-1, goa-1, mfsd-6, acr-25, nlp-12, cam-1, skn-1, egl-30, npr-5, gpa-3, vig-1, rpm-1, unc-3, rig-3, unc-6, unc-49,
dbl-1, sph-1, unc-41, ric-3, stl-1, glr-1, acr-21, molo-1, unc-1, flp-11, unc-9, drn-1, flp-2, unc-36, lev-9, acr-23, unc-25, nlp-7, acr-11, dop-3, dop-2, avr-15, trp-4, nlp-3, elt-2,
gsa-1, snt-1, bas-1, lin-45, flp-5, dnj-17, ckr-2, zag-1, unc-63, irx-1, unc-50, hlh-17, ric-7, ceh-28, acr-6, unc-29, dsh-1, slt-1, mod-5, cwn-2, eat-6, madd-4, nca-2, emb-27, sup-1,
des-2, unc-38, egl-3, lev-10, lin-44, hsp-70, zip-2, msra-1, flp-21, egl-17, ctl-3, hsf-1, acr-15, gtl-2, swip-10, ace-2, ykt-6, epac-1, lig-4, npr-1, lev-1, ced-1, oig-4, acr-2, tph-1,
crh-1, nrx-1, acy-1, myo-3, ins-1, dop-1

Gene set: acetylcholine metabolic process (GO:0008291)
